regulation of estrogen biosynthetic process
Danio rerio, Gene Ontology annotations

Any process that modulates the frequency, rate or extent of estrogen biosynthetic process.

Identifier: GO:1904076
Synonyms: regulation of estrogen anabolism; regulation of estrogen biosynthesis; regulation of estrogen formation; regulation of estrogen synthesis; regulation of oestrogen biosynthesis; regulation of oestrogen biosynthetic process
Parent terms: is a regulation of hormone biosynthetic process; is a regulation of steroid biosynthetic process
Regulates: regulates estrogen biosynthetic process
Aspect: biological process
Evidence codes: IMP mutant phenotype

Genes annotated directly (1):
- cyp19a1a (cytochrome P450 family 19 subfamily A member 1a): acts upstream of or within, IMP PMID:28575219
